# cervix development (GO:0060067)

Organism: Mus musculus
Source: miEAA, GO Annotations indirect mature

microRNAs (6):
- mmu-miR-1192
- mmu-miR-146a-5p
- mmu-miR-149-5p
- mmu-miR-26a-5p
- mmu-miR-30e-5p
- mmu-miR-495-3p
